Organism: Mus musculus
Source: MSigDB 2026.2.Mm, tumour phenotype ontology

Members (54):
Abraxas1 Abraxas2 Atad5 Becn1 Bin3 Bub1b Cdkn1b Cdkn2c Dna2 Dnai7 Dok1 Dok2 Dok3 E2f1 Eaf2 Fen1 Gprc5a Gpx7 Hck Hic1 Ifng Kras Lmo7 Lzts1 Mad1l1
Mad2l1 Mcm4 Men1 Nbn Nf1 Nf2 Nudt1 Pcbp4 Plk3 Pold1 Ppp2r1a Prdm2 Prdx1 Prf1 Rassf5 Rint1 Robo1 Scrib Smg1 Sptbn1 Srpx Tgfbi Tnk1 Tpx2 Trim62
Trp53 Trp73 Xpa Xpc

Gene list: MPT_INCREASED_LUNG_ADENOCARCINOMA_INCIDENCE
greater than the expected number of a malignant neoplasm of epithelial cells in the lung, usually with a glandular organization, occurring in a specific population in a given time period
Exact source: MP:0002027
